# alpha 1-antitrypsin deficiency

Organism: Caenorhabditis elegans
Source: Alliance of Genome Resources disease annotations
Evidence codes: IEA electronic annotation

A plasma protein metabolism disease that has material basis in defective production of the protease inhibitor alpha 1-antitrypsin (A1AT), leading to decreased A1AT activity in the blood and lungs, and deposition of excessive abnormal A1AT protein in liver cells.

Associated genes (3):
- srp-8 (Serpin domain-containing protein): implicated via orthology, IEA based on SERPINA1 (Hsa)
- sel-11 (E3 ubiquitin-protein ligase hrd-1): implicated via orthology, IEA based on HRD1 (Sce)
- srp-1 (Serpin domain-containing protein): implicated via orthology, IEA based on nec (Dme)

Identifier: DOID:13372
Synonyms: A1ATD; AAT deficiency; alpha 1-antitrypsin deficiencies; alpha-1-antitrypsin deficiency, autosomal recessive; alpha-1 protease inhibitor deficiency; Alpha-1 Related Emphysema
Parent terms: is a plasma protein metabolism disease; is a liver disease; is a lung disease; is a Subcutaneous Emphysema
